glycine betaine degradation II (mammalian)
Homo sapiens, Biocyc, Enrichment Map gene sets

Identifier: PWY-3661-1

Genes (4):
- SHMT1 (serine hydroxymethyltransferase 1)
- DMGDH (dimethylglycine dehydrogenase)
- BHMT (betaine--homocysteine S-methyltransferase)
- SHMT2 (serine hydroxymethyltransferase 2)
